Organism: Mus musculus
Source: Enrichr library MGI Mammalian Phenotype 2017
Set type: genes associated with a phenotype

Genes (49):
- Stat6 (signal transducer and activator of transcription 6)
- Nfkbia (nuclear factor of kappa light polypeptide gene enhancer in B cells inhibitor, alpha)
- Flt3 (FMS-like tyrosine kinase 3)
- Tbk1 (TANK-binding kinase 1)
- Sod1 (superoxide dismutase 1, soluble)
- Nlrc3 (NLR family, CARD domain containing 3)
- Lgmn (legumain)
- Thbd (thrombomodulin)
- CCL13
- Fasl (Fas ligand)
- Cd44 (CD44 antigen)
- Lat2 (linker for activation of T cells family, member 2)
- Ash1l (ASH1 like histone lysine methyltransferase)
- Mefv (Mediterranean fever)
- Ffar2 (free fatty acid receptor 2)
- Hnrnpd (heterogeneous nuclear ribonucleoprotein D)
- Sirt3 (sirtuin 3)
- Sh3bp2 (SH3-domain binding protein 2)
- Tnfrsf1a (tumor necrosis factor receptor superfamily, member 1a)
- Il10 (interleukin 10)
- Rab27a (RAB27A, member RAS oncogene family)
- Foxp3 (forkhead box P3)
- THUMPD3-AS1
- Lif (leukemia inhibitory factor)
- Mir146 (microRNA 146)
- Hck (Hck proto-oncogene, Src family tyrosine kinase)
- Dusp1 (dual specificity phosphatase 1)
- Mertk (MER proto-oncogene tyrosine kinase)
- Ncoa3 (nuclear receptor coactivator 3)
- Pcsk1 (proprotein convertase subtilisin/kexin type 1)
- Wwp2 (WW domain containing E3 ubiquitin protein ligase 2)
- Ramp1 (receptor (calcitonin) activity modifying protein 1)
- Tnf (tumor necrosis factor)
- Osmr (oncostatin M receptor)
- Stk38 (serine/threonine kinase 38)
- Itgal (integrin alpha L)
- Il18 (interleukin 18)
- Nfe2l2 (nuclear factor, erythroid derived 2, like 2)
- Ldlr (low density lipoprotein receptor)
- Nfil3 (nuclear factor, interleukin 3, regulated)
- Brd2 (bromodomain containing 2)
- Traf2 (TNF receptor-associated factor 2)
- Stx11 (syntaxin 11)
- Fos (Fos proto-oncogene, AP-1 transcription factor subunit)
- Smpdl3b (sphingomyelin phosphodiesterase, acid-like 3B)
- Il27ra (interleukin 27 receptor, alpha)
- Trp53 (transformation related protein 53)
- Nlrp3 (NLR family, pyrin domain containing 3)
- Cav1 (caveolin 1, caveolae protein)

Set: MP:0008553 increased circulating tumor necrosis factor level
